negative regulation of glycolytic process through fructose-6-phosphate
Gallus gallus, Gene Ontology annotations

Any process that stops, prevents or reduces the frequency, rate or extent of glycolytic process through fructose-6-phosphate.

Identifier: GO:1904539
Synonyms: down regulation of glycolysis through fructose-6-phosphate; down regulation of glycolytic process through fructose-6-phosphate; down-regulation of glycolysis through fructose-6-phosphate; down-regulation of glycolytic process through fructose-6-phosphate; downregulation of glycolysis through fructose-6-phosphate; downregulation of glycolytic process through fructose-6-phosphate
Parent terms: is a negative regulation of glycolytic process
Regulates: negatively regulates glycolytic process through fructose-6-phosphate
Aspect: biological process
Evidence codes: IEA electronic annotation

Genes annotated directly (2):
- PFKFB1 (6-phosphofructo-2-kinase/fructose-2,6-biphosphatase 1): involved in, IEA
- PPP2CA (protein phosphatase 2 catalytic subunit alpha): involved in, IEA
